# Myf5 (myogenic factor 5)

Organism: Mus musculus
Source: RegNetwork

Targets (17):
Dmrt2, Foxd3, Frzb, Gli2, Gli3, Mapk11, Mapk12, Mapk14, Myf6, Myod1, Myog, Myrf, Pax3, Rspo3, Shh, Tcf3, Tcf4
